Pathway: Plasmalogen Synthesis
Species: Homo sapiens
Database: PathWhiz, Enrichment Map gene sets
Identifier: PW000170

Genes (5):
GNPAT, AGPAT1, PLPP1, CEPT1, AGPS
